Organism: Drosophila melanogaster
Source: Gene Ontology annotations
Aspect: biological process
Evidence codes: IEA electronic annotation

Genes annotated directly (3):
- mtTFB1 (Mitochondrial Transcription Factor B1): involved in, IEA
- l(1)G0020 (lethal (1) G0020): involved in, IEA
- CG11837 (uncharacterized protein): involved in, IEA

Further genes annotated to more specific terms (29):
U3-55K Trmt112 CG4338 Mrm2 CG12863 RluA-2 mtTFB2 CG12128 CG3527 Mettl5 Nsun5 CG14683 Nop10 CG8545 Nop60B RluA-1 CG10909 CG14100 Gar1 snoRNA:Psi28S-1153 CG8939 NHP2 Nop56 CG11109 nop5
snoRNA:Me18S-C1968 Nopp140 Fib CG10903

GO term: rRNA modification
The covalent alteration of one or more nucleotides within an rRNA molecule to produce an rRNA molecule with a sequence that differs from that coded genetically.
Identifier: GO:0000154
Parent terms: is a rRNA processing; is a RNA modification
Child terms with annotated genes: rRNA pseudouridine synthesis (8); rRNA methylation (22); rRNA acetylation (2)
